Organism: Homo sapiens
Source: Enrichr library DisGeNET
Set type: genes associated with a disease
Resource: https://www.disgenet.org

Genes (11):
- SMOC1 (SPARC related modular calcium binding 1)
- BMPR1B (bone morphogenetic protein receptor type 1B)
- LMBR1 (limb development membrane protein 1)
- ZBTB16 (zinc finger and BTB domain containing 16)
- LIFR (LIF receptor subunit alpha)
- GDF5 (growth differentiation factor 5)
- GPC6 (glypican 6)
- SHOX (SHOX homeobox)
- TCTN3 (tectonic family member 3)
- IHH (Indian hedgehog signaling molecule)
- SHH (sonic hedgehog signaling molecule)

Gene set: Short tibia
